PMC3766266-1476-4598-12-70-S2.xlsx-DePreter 34 Up-Gene ID
Homo sapiens, Enrichr library Rummagene signatures

Study: PMC3766266
Set type: gene sets mined from supplementary tables of open-access papers
Resource: https://rummagene.com/

Labelled up (941):
A2M, ABCA5, ABCA8, ABLIM3, ACACB, ACAP1, ACSBG1, ACSM5, ADAM23, ADAMTS1, ADARB1, ADCY3, ADGRB1, ADH1A, ADH1B, ADH1C, AEBP1, AEN, AGAP2, AGPAT2, AHI1, AHNAK, AHNAK2, AHR, AKAP13,
AKR1C1, AKR1C2, AKR1C3, AKR1C4, ALCAM, ALLC, AMN, AMPD3, ANG, ANGPTL7, ANK3, ANKRD2, ANXA1, ANXA2, ANXA2P2, ANXA5, AOC3, AP1G2, APOBEC3B, APOBEC3D, APOBEC3F, APOBEC3G, APOBEC3H, APOC4, APOD,
APOL1, APOL2, APOL3, APOL4, APP, AQP1, AQP6, ARAP1, ARAP2, ARG1, ARHGAP1, ARHGAP15, ARHGEF10, ARHGEF15, ARID5A, ARID5B, ARVCF, ASGR2, ASPA, ASTN2, ATF3, ATG2A, ATOSB, ATP10B, ATP13A2,
ATP1A2, ATP1B1, ATP2B4, ATP5IF1, ATP6V1E1, ATP6V1F, ATP9A, AVPI1, AXL, B4GALT1, B4GALT4, B9D1, BBC3, BBS4, BCAS1, BCL6, BEST1, BICD1, BIN3, BIRC7, BLVRB, BORCS6, BPNT2, BRINP3, BRWD1,
BSCL2, BST2, BTBD8, C1R, C1S, C2, C3, C3AR1, CABP1, CACNA1I, CADM3, CALCA, CALD1, CALY, CAMTA1, CAPN3, CASP9, CAVIN1, CAVIN3, CBX6, CBX7, CC2D1A, CCDC28A, CCDC71, CCDC9,
CCDC92, CCL2, CCN1, CCN2, CCND2, CCPG1, CD151, CD2BP2, CD44, CD59, CD63, CD70, CD74, CD79A, CD79B, CD83, CD9, CDC42, CDC42BPA, CDH15, CDH19, CDH4, CDKN1A, CDKN2A, CEBPB,
CEBPD, CELF3, CEP104, CERT1, CFAP410, CFD, CFH, CFI, CFLAR, CGA, CGB1, CGB2, CGB3, CGB5, CGB7, CGB8, CH25H, CHD5, CHPF, CHPF2, CHRNA2, CHRNB2, CIDEB, CLCN6, CLCN7,
CLDN14, CLDN5, CLEC3B, CLPTM1, CLSTN1, CLTB, CLU, CNN1, CNPY4, CNTNAP2, COBL, COL11A2, COL14A1, COL16A1, COL5A3, COL7A1, COL9A3, COPZ2, COX7A1, CPEB1, CRAT, CREB3L2, CREM, CRH, CRISPLD2,
CROT, CRYAB, CSF1, CSNK1D, CSPG4, CSRP1, CTDSP1, CTNND2, CTSF, CTSK, CTSO, CYB561, CYP27A1, CYP46A1, DAB2, DAPK3, DCAF6, DCN, DCTN2, DDIT3, DEDD, DENND2B, DENND3, DHRS3, DKK3,
DLC1, DMPK, DNAJC4, DNAJC8, DNM1, DOCK3, DOHH, DOK2, DOK5, DPEP3, DST, DUS2, DUSP3, DUSP5, DYNC1I1, DYNC1LI2, DYNC2I1, DYNLT3, ECHDC2, EDNRB, EFCAB14, EGFL7, EGFR, EHD3, EML2,
EML3, EMP1, EMP2, EMP3, ENDOD1, ENO2, EPAS1, EPB41L1, EPB41L3, EPHA5, EPHB4, EPHX1, EPN1, EPS8, ERBB3, ERC1, ERC2, ERN2, ESRP2, ETV4, EVX1, EXOSC10, EZH1, F11, FADS3,
FAIM2, FAM114A1, FAM3A, FAS, FASTK, FAXDC2, FBLN2, FBN1, FBXO2, FBXW12, FCGRT, FGFR2, FGL2, FILIP1L, FKBP2, FKBP8, FLII, FLNA, FLRT2, FMNL1, FMO2, FMOD, FOLR2, FOLR3, FOSL2,
FOXJ1, FOXJ2, FOXO1, FOXO4, FOXP3, FRMD4A, FRZB, FST, FSTL3, FURIN, FUT7, FXYD1, FXYD2, FZR1, GAA, GABARAPL1, GABARAPL3, GABBR1, GADD45A, GADD45B, GALNT11, GAS7, GBP1, GBP2, GBP3,
GDF15, GFRA3, GIT1, GLI3, GLP1R, GLS, GNAI2, GNAO1, GNB3, GNG12, GNG3, GOLGA2, GOLGB1, GOLIM4, GP1BB, GPC3, GPM6B, GPR107, GPR162, GPR17, GPR27, GPX3, GRB14, GRIK2, GRIK5,
GRIN1, GRP, GRWD1, GSK3A, GSN, GSTK1, GTF2H3, H6PD, HABP4, HAMP, HAUS2, HAUS5, HCFC1R1, HDAC7, HEPH, HES1, HIPK2, HIVEP2, HLA-DMA, HLA-DRA, HLA-DRB1, HLA-DRB3, HLA-DRB4, HLA-DRB5, HMGCL,
HMX1, HNRNPUL2, HOXB3, HOXC4, HOXC8, HPCAL4, HPGD, HR, HS1BP3, HSD17B14, HSPB8, HSPG2, HTATIP2, IBSP, ICOSLG, IDS, IFFO1, IFI27, IFI27L1, IFI27L2, IFITM2, IFITM3, IGF1, IGFBP4, IGFBP5,
IGFBP6, IGSF1, IKBKG, IL13RA1, IL1R1, IL1RN, IL7, INF2, INHBA, INPP1, INSIG1, INTS3, IPPK, IQCC, ISG15, ITGA6, ITGA7, ITGA8, ITGB4, ITGB8, ITIH5, ITPR3, ITSN1, KANK2, KANK3,
KCNA6, KCNF1, KCNQ1, KCTD12, KDM2A, KIAA0513, KIF13B, KIF1A, KIF1C, KIFC3, KLF2, KLF5, KLF6, KLF9, KLHL3, KLK1, KRT8, KYNU, L1CAM, LAMA2, LAMB2, LDB3, LEPROT, LGALS3, LGI1,
LHB, LILRA1, LILRA2, LILRA3, LILRA4, LILRA6, LILRB1, LILRB2, LILRB5, LIMS2, LIN7B, LMNA, LMTK1, LPAR1, LPCAT4, LPIN2, LPL, LRCH4, LRIG1, LRPAP1, LRRFIP2, LRRTM4, LTB4R, LTB4R2, LTBP4,
LUM, LUZP1, LYST, MADD, MAFF, MAGEA10, MAGEA11, MAGEA3, MAGEA4, MAGEA6, MAGEA8, MAGEA9, MAGEA9B, MAL, MAMLD1, MAN2A2, MAP1A, MAP1B, MAP2K3, MAP4, MAP6D1, MAPK8IP1, MAPKAPK2, MAPKBP1, MAPRE2,
MAPRE3, MAT1A, MATK, MATN2, MBP, MCL1, MDFI, ME1, MEF2D, METRN, MEX3D, MFGE8, MFN2, MFSD11, MIA, MICALL2, MICOS10-NBL1, MIER2, MLXIPL, MMP19, MMP25, MOCS1, MORN1, MOSPD3, MPZ,
MT1X, MT2A, MTOR, MUC1, MVP, MXRA7, MXRA8, MYBPC3, MYL10, MYL9, MYO1C, MYO6, MYO9A, MYOF, MYOT, MYRF, N4BP1, NABP2, NAV3, NBL1, NBN, NDRG1, NDRG2, NECTIN2, NEFH,
NFATC4, NFE2L1, NFIC, NFKBIA, NIBAN1, NISCH, NLGN3, NNMT, NOD1, NOL6, NPEPL1, NPR2, NPY, NQO1, NR0B1, NR2F2, NR4A1, NR4A2, NR4A3, NRCAM, NRG1, NRIP2, NRN1, NRXN1, NRXN3,
NSF, NT5C, NTRK1, NTRK3, NUCB1, NUDC, OCEL1, OGFR, OLFM1, OLFML2A, OLFML3, OPTN, OSBPL1A, OXCT2, PAK4, PALLD, PAMR1, PAOX, PAQR6, PCDH9, PCSK1, PCSK2, PCSK5, PDCD1, PDE4C,
PDIA2, PDLIM2, PDLIM4, PDZD2, PEA15, PENK, PER1, PER3, PFKL, PGGHG, PHF1, PHLDA1, PHLDB1, PICK1, PIGZ, PIK3IP1, PIK3R1, PIP4K2C, PITPNA, PKN2, PLAAT3, PLAT, PLAU, PLD3, PLEC,
PLEKHA6, PLLP, PLOD3, PLP1, PLPP1, PLPPR2, PMP2, PMP22, PNPLA2, POMT1, POMT2, PPARD, PPFIBP1, PPL, PPP1R17, PPP2CB, PPP2R5B, PPP6R1, PRB1, PRB2, PRB3, PRB4, PRDM2, PRELP, PRH1,
PRH2, PRSS23, PRX, PTAFR, PTCRA, PTGDS, PTGER1, PTGER3, PTGES, PTGFR, PTMS, PTN, PTPA, PTPRH, PTPRM, PTPRZ1, PXDC1, R3HDM4, RAB15, RAB20, RAB31, RAB3B, RAB3IL1, RAB4B, RAB5C,
RAB6B, RADX, RALYL, RANBP3, RAP1GAP, RAPGEF2, RAPGEF5, RARA, RARRES2, RBM17, RBPMS, RCAN1, RCAN2, RDH16, REM1, REST, RFX2, RGCC, RGL1, RGS11, RGS16, RGS2, RGS5, RHAG, RHBDF1,
RHOC, RHOQ, RIN1, RIPK4, RIT2, RLF, RND2, RNF121, RNF167, RNF19A, ROBO3, ROM1, RORA, RPH3AL, RPS6KB2, RRAGC, RSRP1, RTL8A, RTL8B, RTL8C, RUBCN, RUNX1, S100A10, S100A11, S100A13,
S100A4, S100A6, S100B, SAMD4A, SAMHD1, SASH1, SCAMP2, SCARA3, SCG2, SCN2A, SCN9A, SCNN1A, SCPEP1, SDC4, SELENOW, SELPLG, SEMA3B, SEMA3G, SEMA6A, SEMA6C, SERINC3, SERPINA1, SERPINA3, SERPINB6, SERPINE1,
SERPING1, SERTAD2, SFRP4, SFTPC, SFXN3, SGK1, SH2B1, SH3BGRL3, SH3PXD2A, SIRT2, SKAP2, SLC15A3, SLC18A2, SLC25A10, SLC2A14, SLC2A3, SLC30A1, SLC35C1, SLC35D2, SLC35E1, SLC38A12, SLC39A8, SLC4A1, SLC50A1, SLC7A8,
SLCO3A1, SMO, SMOX, SNCA, SNPH, SNTB2, SNX10, SOD3, SORBS2, SOX10, SOX15, SPACDR, SPAG8, SPDEF, SPEG, SPOCK2, SPTAN1, SPTB, SPTBN1, SPTBN4, SQSTM1, SRC, SREK1IP1, SRPX, SRPX2,
SRRM1, SRRM2, SSPN, SST, ST3GAL4, ST6GALNAC2, STARD13, STARD3, STAT1, STAT3, STAT6, STBD1, STK11, STOM, STRADA, SULT4A1, SURF2, SV2A, SV2B, SYBU, SYDE1, SYN2, SYNGR1, SYNGR2, SYNM,
SYP, SYT5, TACC1, TAF13, TASL, TBKBP1, TBXA2R, TCAP, TCF7L2, TCIM, TENT5A, TEX2, TFAP2A, TFE3, TFPI, TGFBR3, TGOLN2, THAP3, THBD, THBS1, TIMP2, TIMP3, TK2, TLE5, TLN2,
TM7SF2, TMBIM1, TMC6, TMEM11, TMEM140, TMEM214, TMEM59L, TMEM63A, TMEM80, TMEM92, TMEM9B, TMUB2, TNFAIP3, TNFRSF12A, TNFRSF14, TNFRSF1A, TNFRSF1B, TNK2, TNPO2, TNRC6B, TNS1, TNXA, TNXB, TOM1, TP53I11,
TPD52L1, TPMT, TPP1, TPPP3, TPSAB1, TPSB2, TRAPPC14, TRH, TRIM17, TRIM3, TRNAU1AP, TRPV6, TSPAN4, TSPYL2, TSR2, TTC1, TTC38, TTC39A, TTLL3, TUBA4A, TUBG2, TXNIP, TXNRD2, TYROBP, UBR4,
UCN, UGCG, UNC119, UNC45A, USF2, USP32, USP36, USP5, USP6, UTS2, VAMP1, VAMP2, VAMP3, VAMP5, VAT1, VCL, VPS13D, VSTM4, VWA5A, WARS1, WIPI1, WLS, WNT11, WRAP73, XAF1,
YBX3, ZBTB16, ZC2HC1A, ZC3H7B, ZCCHC24, ZDHHC14, ZER1, ZFP36, ZFP36L2, ZMIZ2, ZNF205, ZNF365, ZNF444, ZNF592, ZSWIM8, ZYX
